Petit mal status
Homo sapiens, DisGeNET, curated associations

UMLS: C0270823
Class: Disease or Syndrome

Associated genes (67):
- ANK3 (ankyrin 3): score 0.30; CTD; 1 papers
- AQP4 (aquaporin 4): score 0.30; CTD; 1 papers
- ATP2A2 (ATPase sarcoplasmic/endoplasmic reticulum Ca2+ transporting 2): score 0.30; CTD; 1 papers
- BDNF (brain derived neurotrophic factor): score 0.30; CTD; 2 papers
- CASP1 (caspase 1): score 0.30; CTD; 1 papers
- CASP3 (caspase 3): score 0.30; CTD; 2 papers
- CASP8 (caspase 8): score 0.30; CTD; 1 papers
- CAT (catalase): score 0.30; CTD; 4 papers
- CD40 (CD40 molecule): score 0.30; CTD; 1 papers
- CDH2 (cadherin 2): score 0.30; CTD; 1 papers
- CCR3 (C-C motif chemokine receptor 3): score 0.30; CTD; 1 papers
- CCR7 (C-C motif chemokine receptor 7): score 0.30; CTD; 1 papers
- CCR8 (C-C motif chemokine receptor 8): score 0.30; CTD; 1 papers
- ABCC2 (ATP binding cassette subfamily C member 2): score 0.30; CTD; 1 papers
- CNR1 (cannabinoid receptor 1): score 0.30; CTD; 1 papers
- CRH (corticotropin releasing hormone): score 0.30; CTD; 1 papers
- DMD (dystrophin): score 0.30; CTD; 1 papers
- EIF2S1 (eukaryotic translation initiation factor 2 subunit alpha): score 0.30; CTD; 1 papers
- EPO (erythropoietin): score 0.30; CTD; 2 papers
- PTK2B (protein tyrosine kinase 2 beta): score 0.30; CTD; 1 papers
- FOS (Fos proto-oncogene, AP-1 transcription factor subunit): score 0.30; CTD; 4 papers
- GAP43 (growth associated protein 43): score 0.30; CTD; 1 papers
- GDNF (glial cell derived neurotrophic factor): score 0.30; CTD; 2 papers
- CCR10 (C-C motif chemokine receptor 10): score 0.30; CTD; 1 papers
- GRIA2 (glutamate ionotropic receptor AMPA type subunit 2): score 0.30; CTD; 1 papers
- GRM1 (glutamate metabotropic receptor 1): score 0.30; CTD; 2 papers
- GRM5 (glutamate metabotropic receptor 5): score 0.30; CTD; 2 papers
- HMOX1 (heme oxygenase 1): score 0.30; CTD; 1 papers
- HSPB1 (heat shock protein family B (small) member 1): score 0.30; CTD; 1 papers
- IL1RN (interleukin 1 receptor antagonist): score 0.30; CTD; 1 papers
- JUN (Jun proto-oncogene, AP-1 transcription factor subunit): score 0.30; CTD; 1 papers
- JUNB (JunB proto-oncogene, AP-1 transcription factor subunit): score 0.30; CTD; 1 papers
- JUND (JunD proto-oncogene, AP-1 transcription factor subunit): score 0.30; CTD; 1 papers
- KCNMA1 (potassium calcium-activated channel subfamily M alpha 1): score 0.30; CTD; 1 papers
- LAMP2 (lysosome associated membrane protein 2): score 0.30; CTD; 1 papers
- MEF2C (myocyte enhancer factor 2C): score 0.30; CTD; 1 papers
- NGF (nerve growth factor): score 0.30; CTD; 2 papers
- NOS1 (nitric oxide synthase 1): score 0.30; CTD; 1 papers
- NOS2 (nitric oxide synthase 2): score 0.30; CTD; 1 papers
- NTF3 (neurotrophin 3): score 0.30; CTD; 1 papers
- NTRK2 (neurotrophic receptor tyrosine kinase 2): score 0.30; CTD; 2 papers
- NTRK3 (neurotrophic receptor tyrosine kinase 3): score 0.30; CTD; 1 papers
- EIF2AK2 (eukaryotic translation initiation factor 2 alpha kinase 2): score 0.30; CTD; 1 papers
- PTGS2 (prostaglandin-endoperoxide synthase 2): score 0.30; CTD; 1 papers
- RET (ret proto-oncogene): score 0.30; CTD; 1 papers
- SCN8A (sodium voltage-gated channel alpha subunit 8): score 0.30; CTD; 1 papers
- CCL2 (C-C motif chemokine ligand 2): score 0.30; CTD; 2 papers
- CCL3 (C-C motif chemokine ligand 3): score 0.30; CTD; 1 papers
- SLC8A1 (solute carrier family 8 member A1): score 0.30; CTD; 1 papers
- SLC8A3 (solute carrier family 8 member A3): score 0.30; CTD; 1 papers
- SNTA1 (syntrophin alpha 1): score 0.30; CTD; 1 papers
- SRC (SRC proto-oncogene, non-receptor tyrosine kinase): score 0.30; CTD; 1 papers
- SSTR1 (somatostatin receptor 1): score 0.30; CTD; 1 papers
- SSTR2 (somatostatin receptor 2): score 0.30; CTD; 1 papers
- SSTR3 (somatostatin receptor 3): score 0.30; CTD; 1 papers
- SSTR4 (somatostatin receptor 4): score 0.30; CTD; 1 papers
- SSTR5 (somatostatin receptor 5): score 0.30; CTD; 1 papers
- TNF (tumor necrosis factor): score 0.30; CTD; 1 papers
- VEGFA (vascular endothelial growth factor A): score 0.30; CTD; 1 papers
- PDXK (pyridoxal kinase): score 0.30; CTD; 1 papers
- KCNK5 (potassium two pore domain channel subfamily K member 5): score 0.30; CTD; 1 papers
- BECN1 (beclin 1): score 0.30; CTD; 1 papers
- EIF2AK3 (eukaryotic translation initiation factor 2 alpha kinase 3): score 0.30; CTD; 1 papers
- CCR9 (C-C motif chemokine receptor 9): score 0.30; CTD; 1 papers
- PNPO (pyridoxamine 5'-phosphate oxidase): score 0.30; CTD; 1 papers
- SLC12A5 (solute carrier family 12 member 5): score 0.30; CTD; 1 papers
- CCR2 (C-C motif chemokine receptor 2): score 0.30; CTD; 2 papers
